# positive regulation of immunoglobulin production

Organism: Homo sapiens
Source: miEAA, miRPathDB GO Biological process mature

microRNAs (3):
- hsa-miR-145-5p
- hsa-miR-223-3p
- hsa-miR-503-3p
